Organism: Arabidopsis thaliana
Source: AGRIS AtRegNet

Unconfirmed direct targets, PMID 23825216 (1):
- HAK5 (high affinity K+ transporter 5)

Transcription factor: ERF110 (AT5G50080)
